Phenotype: oxidative stress resistance: increased (1,4-naphthoquinone)
Species: Saccharomyces cerevisiae S288C
Database: Saccharomyces Genome Database phenotype annotations
Parent terms: is a oxidative stress resistance: increased

Genes whose perturbation gives this phenotype (1):
- LOT6 (flavin-dependent quinone reductase): overexpression, classical genetics PMID:17298444
